GO term: regulation of glomerular filtration
Species: Homo sapiens
Database: Gene Ontology annotations
Description: Any process that modulates the frequency, rate or extent of glomerular filtration. Glomerular filtration is the process in which blood is filtered by the glomerulus into the renal tubule.
Identifier: GO:0003093
Parent terms: is a regulation of renal system process
Regulates: regulates glomerular filtration
Child terms with annotated genes: positive regulation of glomerular filtration (3); negative regulation of glomerular filtration (4)
Aspect: biological process
Evidence codes: IBA biological aspect of ancestor; IDA direct assay; IEA electronic annotation; ISS sequence or structural similarity

Genes annotated directly (2):
- EMP2 (epithelial membrane protein 2): involved in, IDA PMID:24814193
- PTPRO (protein tyrosine phosphatase receptor type O): involved in, ISS; IBA; IEA

Further genes annotated to more specific terms (6):
- CYBA (cytochrome b-245 alpha chain)
- F2R (coagulation factor II thrombin receptor)
- F2RL1 (F2R like trypsin receptor 1)
- GAS6 (growth arrest specific 6)
- GJA5 (gap junction protein alpha 5)
- PDGFB (platelet derived growth factor subunit B)
